Disease: cerebellar ataxia, impaired intellectual development, and dysequilibrium syndrome 1
Species: Homo sapiens
Database: Alliance of Genome Resources disease annotations
Description: A cerebellar ataxia, impaired intellectual development, and dysequilibrium syndrome that has material basis in homozygous or compound heterozygous mutation in the VLDLR gene, which encodes the very low density lipoprotein receptor, on chromosome 9p24.2.
Identifier: DOID:0070556
Synonyms: CAMRQ1; CAMRQ syndrome 1; cerebellar ataxia and mental retardation with or without quadrupedal locomotion 1; CEREBELLAR ATAXIA, INTELLECTUAL DISABILITY, AND DYSEQUILIBRIUM SYNDROME 1; cerebellar ataxia, mental retardation, and disequilibrium syndrome 1; cerebellar ataxia, mental retardation, and dysequilibrium syndrome 1
Parent terms: is a cerebellar ataxia, impaired intellectual development, and dysequilibrium syndrome
Evidence codes: IAGP association of genotype and phenotype

Associated genes (1):
- VLDLR (very low density lipoprotein receptor): implicated, IAGP
